Organism: Homo sapiens
Source: Harmonizome dataset GO Molecular Function Annotations 2015
Set type: molecular function

Genes (8):
FLRT3 APOA1 SEMA3F EPHA7 FLRT2 SEMA3A EFNA5 SLIT2

Gene list: chemorepellent activity
Providing the environmental signal that initiates the directed movement of a motile cell or organism towards a lower concentration of that signal. (Gene Ontology, GO_0045499)
Link: http://amigo.geneontology.org/amigo/term/GO:0045499
